Organism: Homo sapiens
Source: Harmonizome dataset Sanger Dependency Map Cancer Cell Line Proteomics
Set type: cell line
Association: gene-cell line associations by differential expression of genes across cell lines
Measurement: protein expression by mass spectrometry

Higher abundance (100):
- GIT2 (GIT ArfGAP 2)
- CD47 (CD47 molecule)
- WLS (Wnt ligand secretion mediator)
- EGFR (epidermal growth factor receptor)
- PDE3A (phosphodiesterase 3A)
- SLC25A22 (solute carrier family 25 member 22)
- PTRH1 (peptidyl-tRNA hydrolase 1 homolog)
- HYOU1 (hypoxia up-regulated 1)
- SACK1H (scaffolding CK1 anchoring protein H)
- KRT5 (keratin 5)
- ZDHHC5 (zDHHC palmitoyltransferase 5)
- TAS2R13 (taste 2 receptor member 13)
- KRT6A (keratin 6A)
- JAG1 (jagged canonical Notch ligand 1)
- HRAS (HRas proto-oncogene, GTPase)
- HGFAC (HGF activator)
- STAM2 (signal transducing adaptor molecule 2)
- PHLDA1 (pleckstrin homology like domain family A member 1)
- ELOVL1 (ELOVL fatty acid elongase 1)
- RALYL (RALY RNA binding protein like)
- KRT16 (keratin 16)
- SLC9A6 (solute carrier family 9 member A6)
- MYO1B (myosin IB)
- ATP2B3 (ATPase plasma membrane Ca2+ transporting 3)
- POLR1E (RNA polymerase I subunit E)
- COL17A1 (collagen type XVII alpha 1 chain)
- PML (PML nuclear body scaffold)
- HDHD2 (haloacid dehalogenase like hydrolase domain containing 2)
- SLC29A1 (solute carrier family 29 member 1 (Augustine blood group))
- KRT14 (keratin 14)
- PDCD6 (programmed cell death 6)
- ITGA6 (integrin subunit alpha 6)
- PRRC1 (proline rich coiled-coil 1)
- SEC61G (SEC61 translocon subunit gamma)
- CCDC137 (coiled-coil domain containing 137)
- UQCR11 (ubiquinol-cytochrome c reductase, complex III subunit XI)
- LAMB3 (laminin subunit beta 3)
- CCDC86 (coiled-coil domain containing 86)
- ISG20 (interferon stimulated exonuclease gene 20)
- CHD7 (chromodomain helicase DNA binding protein 7)
- HERPUD2 (HERPUD family member 2)
- B4GALT5 (beta-1,4-galactosyltransferase 5)
- NNT (nicotinamide nucleotide transhydrogenase)
- SORL1 (sortilin related receptor 1)
- PANX1 (pannexin 1)
- MPZL1 (myelin protein zero like 1)
- CSNK1A1 (casein kinase 1 alpha 1)
- FASTKD4 (FASTK mitochondrial RNA regulator 4)
- THBS1 (thrombospondin 1)
- PDP1 (pyruvate dehydrogenase phosphatase catalytic subunit 1)
- RAB21 (RAB21, member RAS oncogene family)
- ANLN (anillin, actin binding protein)
- DDX56 (DEAD-box helicase 56)
- SOAT1 (sterol O-acyltransferase 1)
- CYB5R1 (cytochrome b5 reductase 1)
- QPRT (quinolinate phosphoribosyltransferase)
- SLC7A5 (solute carrier family 7 member 5)
- ANO1 (anoctamin 1)
- PRNP (prion protein (Kanno blood group))
- SDHA (succinate dehydrogenase complex flavoprotein subunit A)
- EFNB1 (ephrin B1)
- DDX27 (DEAD-box helicase 27)
- PHLDA2 (pleckstrin homology like domain family A member 2)
- PTPN1 (protein tyrosine phosphatase non-receptor type 1)
- CSNK1D (casein kinase 1 delta)
- TMOD1 (tropomodulin 1)
- BAK1 (BCL2 antagonist/killer 1)
- PKP3 (plakophilin 3)
- SEC61B (SEC61 translocon subunit beta)
- RALA (RAS like proto-oncogene A)
- ZFR (zinc finger RNA binding protein)
- LAMC2 (laminin subunit gamma 2)
- SCUBE1 (signal peptide, CUB domain and EGF like domain containing 1)
- HSPA5 (heat shock protein family A (Hsp70) member 5)
- XRN2 (5'-3' exoribonuclease 2)
- LRRC8A (leucine rich repeat containing 8 VRAC subunit A)
- SLC25A5 (solute carrier family 25 member 5)
- TMTC3 (transmembrane O-mannosyltransferase targeting cadherins 3)
- LRRC59 (leucine rich repeat containing 59)
- BOP1 (BOP1 ribosomal biogenesis factor)
- ATP2C1 (ATPase secretory pathway Ca2+ transporting 1)
- SH2D3C (SH2 domain containing 3C)
- BRIX1 (biogenesis of ribosomes BRX1)
- TOMM22 (translocase of outer mitochondrial membrane 22)
- NCLN (nicalin)
- EBNA1BP2 (EBNA1 binding protein 2)
- EI24 (EI24 autophagy associated transmembrane protein)
- ACSM4 (acyl-CoA synthetase medium chain family member 4)
- CKAP2L (cytoskeleton associated protein 2L)
- LAMTOR4 (late endosomal/lysosomal adaptor, MAPK and MTOR activator 4)
- STT3A (STT3 oligosaccharyltransferase complex catalytic subunit A)
- POP1 (POP1 ribonuclease P/MRP subunit)
- GAN (gigaxonin)
- PDCL3 (phosducin like 3)
- HNRNPA2B1 (heterogeneous nuclear ribonucleoprotein A2/B1)
- NEDE (nephropathy, progressive, with deafness)
- CLPTM1L (CLPTM1 like)
- LMCD1 (LIM and cysteine rich domains 1)
- OSTC (oligosaccharyltransferase complex non-catalytic subunit)
- SLC3A2 (solute carrier family 3 member 2)

Lower abundance (100):
ACAA2 ACLY ACTA2 AGA AKR1B1 AMPD2 AP1AR AP3S2 APRT ARB2A ARMC6 ASTN1 ATXN2 AVL9 BIRC6 C9orf50 CARHSP1 CDC42BPB CFAP47 CFL2 CIAO1 CNOT7 COMMD3 COPG2 COPS7B
DDT DENND5B DFFA DNPH1 DOCK5 DRG1 EHBP1 EPB41L2 EPS15L1 FH FKBP3 FNTA GAK GAPDH GDE1 GRB10 HPDL HPYR1 IFNGR1 IL17F ISLR2 KIF21A KRT78 LENG1 LIG1
LRRC20 LSM14A LZIC MAP4K4 MAPK13 METAP1 MIF MRPS6 MTPN MTR NAE1 NCF4 NEK9 NPEPPS NUDCD2 PDE12 PGM1 PGM5 PHF10 PHF23 PMM2 PNKP PPP1R3D PPP2R5D PRDX6
RNASE2 RPL36AP9 RPRD1A SAAL1 SIX4 SLC4A1AP SNX2 SNX27 SNX6 SPATA20 STAT6 SYAP1 TAOK1 TATDN1 TBCA TBCC TMEM263 TPI1 TUBB3 TYMS UBA3 UFC1 VPS41 WASL ZC3H15

Set: JHU-029
cell line derived from Head and Neck Carcinoma Tumour (Cell Model Passports, SIDM00690)
Link: https://cellmodelpassports.sanger.ac.uk/passports/SIDM00690
